GO term: positive regulation of epithelial tube formation
Species: Homo sapiens
Database: Gene Ontology annotations
Description: Any process that activates or increases the frequency, rate or extent of epithelial tube formation.
Identifier: GO:1905278
Synonyms: up regulation of epithelial tube formation; up-regulation of epithelial tube formation; upregulation of epithelial tube formation
Parent terms: is a positive regulation of multicellular organismal process; is a regulation of epithelial tube formation; is a positive regulation of morphogenesis of an epithelium
Regulates: positively regulates epithelial tube formation
Child terms with annotated genes: positive regulation of ureteric bud formation (4)
Aspect: biological process
Evidence codes: IDA direct assay; IGI genetic interaction

Genes annotated directly (5):
- MMRN2 (multimerin 2): involved in, IDA PMID:25745997
- PIK3CD (phosphatidylinositol-4,5-bisphosphate 3-kinase catalytic subunit delta): involved in, IGI with EGF, FGF2, VEGFA (occurs in microvascular endothelial cell; occurs in retina) PMID:31915155
- EGF (epidermal growth factor): involved in, IDA (occurs in microvascular endothelial cell; occurs in retina) PMID:31915155
- FGF2 (fibroblast growth factor 2): involved in, IDA (occurs in microvascular endothelial cell; occurs in retina) PMID:31915155
- VEGFA (vascular endothelial growth factor A): involved in, IDA (occurs in microvascular endothelial cell; occurs in retina) PMID:31915155

Complexes and other annotated entities (1):
- Multimerin-2 complex: involved in, IDA PMID:25745997

Further genes annotated to more specific terms (4):
GATA3, GDNF, SIX1, SIX4
